Organism: Homo sapiens
Source: Harmonizome dataset DISEASES Text-mining Gene-Disease Association Evidence Scores
Set type: disease
Association: gene-disease associations from automated text-mining of biomedical literature
Measurement: association by text-mining

Genes (26):
- TRIM39 (tripartite motif containing 39)
- PDLIM4 (PDZ and LIM domain 4)
- FLVCR2 (FLVCR choline and putative heme transporter 2)
- ADSS2 (adenylosuccinate synthase 2)
- TDG (thymine DNA glycosylase)
- PAF1 (PAF1 component of Paf1/RNA polymerase II complex)
- PEG10 (paternally expressed 10)
- MGAM (maltase-glucoamylase)
- OMG (oligodendrocyte myelin glycoprotein)
- TARS1 (threonyl-tRNA synthetase 1)
- FLNA (filamin A)
- UNG (uracil DNA glycosylase)
- BCL3 (BCL3 transcription coactivator)
- PITX1 (paired like homeodomain 1)
- WDFY2 (WD repeat and FYVE domain containing 2)
- PFKM (phosphofructokinase, muscle)
- GRIN2B (glutamate ionotropic receptor NMDA type subunit 2B)
- RELA (RELA proto-oncogene, NF-kB subunit)
- PER2 (period circadian regulator 2)
- PDYN (prodynorphin)
- APOLD1 (apolipoprotein L domain containing 1)
- PER1 (period circadian regulator 1)
- PTPN12 (protein tyrosine phosphatase non-receptor type 12)
- PTPRD (protein tyrosine phosphatase receptor type D)
- PTPN11 (protein tyrosine phosphatase non-receptor type 11)
- BCL2L1 (BCL2 like 1)

Gene list: dissociative disorder
A disease of mental health in which the normally well-integrated functions of memory, identity, perception, or consciousness are separated (dissociated). (Human Disease Ontology, DOID_10935)
